# hsa-miR-526b-3p

Organism: Homo sapiens
Source: ENCORI (starBase), predicted sites supported by Argonaute CLIP-seq

Targets (1569):
SYT17, LIMK1, PRPF4, URGCP, NPHP3, LPP, ETF1, ATG12, CLUH, REEP3, ARHGAP1, PEX5L, PTGES3, ZNF597, SREK1, FAM199X, AL139011.2, FIGNL1, PAM, MRPS25, WFS1, CAPN15, G3BP1, PLEKHA1, FRMD4A,
FOXRED2, SLC60A2, RAB3B, RPL37, RAB11FIP5, NBEAL2, MAK16, WDR26, TMEM167A, SYBU, S1PR1, RGS4, SIKE1, MIER3, EID2B, KLHL8, MAPK7, ZNF724, PIAS2, TPM4, HIPK2, CBX8, ZBTB47, SLC25A43, GOSR1,
ABHD5, RBM20, MCF2L, APPL1, SLC45A4, ST6GALNAC3, SEC16A, IP6K1, NRBP1, CEP120, HERC1, RAB8B, TMCC1, SLC33A1, MAPK8, CADM2, APEX2, PELI1, SMG1, GRHL2, SATB2, PGAP1, ROCK2, PSD, MAP7,
TBC1D32, ATF6, TP53INP1, GBF1, NABP1, TMEM127, IQSEC2, GAB1, SEC22C, MDM4, SLC25A44, RB1, PBX3, AC073612.1, NFIA, DLC1, CSDE1, FKTN, MASTL, ZNF264, CARNMT1, TMEM200C, PTGFRN, HAPSTR1, CDKN1A,
LAMTOR1, TNFRSF10B, CCSER2, SUSD6, SLC30A1, ZFPM2, SRGAP1, MAP9, ARL5A, ELK3, OTUD4, RNASE4, WEE1, ARHGAP12, CAPRIN1, CIC, ZNF217, PGP, PLXNA1, ZNF512B, MECP2, PRKAB2, SF3A1, EIF4E2, PCMTD1,
GNPTAB, KIRREL1, ZNF717, LPIN1, SNX12, DENND6A, CPEB3, ARL13B, MAP3K5, LAMC1, E2F2, LIMA1, DOCK5, NRAS, ACSL6, SIK2, PCDHAC1, SMG7, SOBP, KCNE4, CCNE2, QKI, DDX20, TGFBR1, C2orf69,
TRIOBP, RNF38, FRYL, XPNPEP3, MID1, NEK8, PPP1R26, PARD6B, SMAD7, MTDH, METAP1, TSKU, ZDHHC17, SLC2A4RG, ZNF791, CCNT1, TMPO, TRIM71, VPS13C, CROT, COMMD6, ECI2, DCUN1D4, SYAP1, MINDY3,
GLO1, ITGB8, ANKRD40, TMEM123, SPTBN1, PRNP, CDC23, ZC3H14, TOMM20, USP12, MARCHF8, ADIPOR2, FAAP24, SESN2, RAB5B, SRPK1, FXR1, LUC7L3, PPP1R3B, FOXA1, ARIH1, VKORC1L1, RSRP1, FAM8A1, UBE2B,
MKRN1, RRAGD, CAMTA1, NIPA1, REV3L, TES, EIF5B, SLC71A1, PDIA3, SLC11A2, SNX11, MAPK9, GATAD1, KBTBD8, YTHDC1, PCDHA3, SYNCRIP, MSL1, ERBB3, U2SURP, ATXN1, FAM169A, MYNN, PPP6R1, DPY19L4,
SLTM, PANK2, CELF2, PRRX1, EIF4G3, GPR157, CCDC137, ZSCAN25, SSH1, FHIP2A, ATG2A, MAT2B, ANO5, GINS1, ADAMTS5, MIGA1, FAM168A, ARHGEF11, CCND2, RASGEF1A, LZIC, CRIPT, AGFG2, HIF1A, PEAK1,
GMFB, EEIG1, C6orf62, KIAA0232, ITPRIPL2, NEO1, TMEM25, TLCD4, TSG101, MPDZ, PDK3, ATG5, LRRC57, RUNX1, NRIP1, PAFAH1B1, YTHDF3, RPS6KA2, FOXQ1, ERGIC2, MFAP3L, RASA2, SCML1, EPAS1, FGD4,
PLEKHA3, TANC1, KLHL2, API5, LIF, TET2, AKAP13, ADARB1, PXYLP1, SRD5A1, BAMBI, RAB12, MSMO1, TM9SF3, ATP6V0E1, UBXN2A, PKMYT1, SKIL, SMAD4, MTMR3, GABRA1, MYLIP, BTG2, TNFSF11, COQ7,
ANKH, ZNF239, TRIM13, PTPRE, TNRC6C, IFNAR1, PNKD, PHACTR2, GUCY1A1, ATP6V1D, FRMD6, PPP6R3, CREBRF, FEZ2, CFL2, CRYBG3, MBTPS2, BOD1L1, CAMK2N2, CDC42SE2, CCDC93, SAMTOR, PCDHA8, TUSC2, ZFYVE9,
IRF9, CAPRIN2, B4GAT1, ABCA1, RORA, TGOLN2, ZBTB18, SELENOI, HMGB3, ARHGAP35, POGK, LPXN, PURA, BCL11B, LDLRAP1, MAP3K3, ACIN1, TMEM267, PABPC4L, SUDS3, KMT2C, TMEM168, AP001273.2, GXYLT1, VMA12,
CA12, FAM177A1, MED12L, ZNF827, SLC7A6, TFPI2, MBD5, IFNGR1, SAMD8, PXK, RNASEL, SMURF1, GPR63, KCNJ8, BHLHE41, TPRG1L, APP, UHMK1, DMD, CASP7, BNC2, RGMB, CAMTA2, EFCAB14, FMNL3,
ASF1A, EGFR, CBX5, PTGER4, RIT1, PDCD6-AHRR, KLHL36, PALLD, HEG1, PCDHAC2, SLC67A2, ARL4A, LUC7L, EIF4EBP2, ATP2B1, SLAIN2, RND3, ABI2, XRRA1, M6PR, TNKS2, SALL1, ERC1, CHD9, SPTY2D1,
CAAP1, PGM2L1, DCAF8, C3orf38, TM2D2, TVP23B, TAOK1, PXDN, ENTPD5, LRPAP1, ZNF445, ZRANB1, YES1, CTSA, FZD6, FAM91A1, MOSPD2, MLLT1, MKNK2, SLC41A1, ACVR1B, CHAF1A, PLCXD3, HOOK3, PTAR1,
DENND5B, ST3GAL1, NKIRAS1, ZBTB43, NCKAP5, DPYSL2, TRAPPC14, TIMM17A, ATG14, STK17B, PPARD, SLC35F5, SOX7, WDR82, ZC3H7B, AKAP9, CHIC1, PPP3CA, KLF11, RRAS2, USP28, ADGRL2, WIPF2, SH3BP5, TMEM100,
RSL1D1, SUGP2, QNG1, ORMDL3, IL6ST, JRKL, SLC9A2, KMT2E, ACER3, MCM3, CIP2A, SAMD12, ATP2B2, USP3, PPP4R3B, TIMP3, NPM1, ACTR1A, GIGYF1, AGO1, SMOC1, PRKAR2A, LRIG1, CEMIP2, NDEL1,
COIL, SEMA7A, MPZL2, MAP3K20, HIPK3, CNOT6L, HSPA8, TMEM243, ULK1, TRIM33, YOD1, DORIP1, PVR, LRP12, IL17RD, EGLN3, NAGK, TWF1, BRWD1, SPAG9, USP32, ESR1, CIT, JCAD, ERBIN,
TBL1X, LRRTM2, PTPN3, SEC23A, TSR1, FZD3, RAB10, NFATC2IP, MTMR2, TET3, METTL4, PRRG1, STRIP2, TBC1D15, SLC29A2, COQ10B, SGK3, UBN2, ZNF704, PPP2R3A, MZT1, LUZP1, DIP2C, INHBE, ZNF318,
ERO1A, PTPDC1, VPS13A, MCL1, FBXO21, KIF5C, SLC2A4, ITCH, DDIAS, ELAVL2, NR2C1, BBIP1, AMER2, VAV3, MGAT4A, NBEA, TBCEL, MEGF9, GARS1, TSLIG2, HEATR5A, WWC2, NPAS2, ZNF202, KIF13A,
RNF6, TSC22D3, ADD1, NUBP1, UBE2Q2, ANKRD13C, POLR3G, EPHA4, CCNJ, EPHB4, EXPH5, GLRA3, FADS1, BICD2, SLC30A7, MYCL, TMX3, ZNF134, PKNOX1, FCHSD2, DDHD1, LAMTOR5, PPP3R1, ELOVL6, IL1RAP,
SPATA7, GOLGA1, TNS1, KIF23, CKAP2, LHX4, SAMD9L, ACBD5, TADA2B, RSF1, SCAMP2, UNK, EP300, NUFIP2, FOXC1, BBX, TMBIM6, NEDD4L, CCNG2, SPOPL, URI1, SNRK, NR2C2, SEMA4B, ATP6V1G1,
DMTF1, AREL1, SMAD6, VPS13D, CEP57, ZYG11B, PANX1, SLC7A11, ZNF354B, PPP1R12B, IQSEC1, ZDHHC9, RNF11, NR4A3, RHOC, NCAPD2, DHDDS, PIP4K2A, SAR1B, RPA2, SACS, RAPGEFL1, CD274, FBXO28, MVK,
PRKAR2B, HSD17B7, MINDY2, UTP23, SNTB2, RUNDC1, RETREG3, PHF6, SERTAD2, AP3D1, CXCL8, SS18L1, EHD3, ARSJ, ZNF468, FBXO31, PDE3B, PPM1G, MTERF4, ANKIB1, ORAI1, CCNT2, ITPRID2, UGDH, E2F5,
SCAMP5, NBL1, SORT1, UBE2D3, NR4A2, SCARA5, RAB23, UBE2D1, VPS26A, AASDHPPT, FAM219B, POFUT1, SLC40A1, RCCD1, MEX3D, PDS5A, RAPGEF1, TMEM245, AKAP11, PNPLA4, GRAMD1A, MTCL2, MIMS1, PHTF2, PAFAH1B2,
XRN1, GULP1, PLCB1, ZNF207, SIK1, CUL3, AKTIP, GINS4, GJA1, TTC9, FICD, THRA, SRPK2, RACGAP1, VGLL3, RAD23B, PDLIM5, OLIG1, SLC16A10, PIK3R1, CMPK1, HIP1R, INTS6, GPR176, FOSL2,
NIPAL1, KIF1B, TIMP2, FBXL5, FN1, SHTN1, EMSY, CDC27, MACIR, CARD8, IKBIP, LTV1, PRKX, ANGEL2, SLC16A9, CRK, SLC36A1, AQP4, INPP5F, SFXN5, MED13, CLOCK, AEBP2, CNOT4, ZNF367,
PHC3, NCEH1, RBBP7, PCNP, EPHA7, PPP1R21, LMAN1, ITGA4, WDFY2, DCUN1D3, SPTLC2, SSR1, RAPGEF5, CLSTN1, ABL2, GATD1, ZDHHC1, GABPB2, BRMS1L, FYCO1, FBXW11, EMCN, RBSN, RAP2C, IPO5,
THRB, MAP3K9, DDI2, SGTB, SSH2, HECTD2, SRSF12, DYNLT1, WDFY3, SDC2, TAX1BP1, ACVRL1, SLC4A7, POPDC1, RNF4, CEBPZOS, ABHD14B, GPN3, RAB11FIP4, PLSCR4, ZFYVE26, SP4, PRR14L, STK38, LRRC58,
CNOT7, CDC40, TSHZ3, CTSB, TSPAN9, LYPD6, TBC1D2, BCL2L2, PDE4DIP, FKBP14, OGA, RGL1, AL135905.2, RPS6KA4, NAA50, SSX2IP, PLAGL2, SKI, USF3, CSRNP3, ZC3H6, CCND1, TRIP10, AAK1, CCSAP,
ELOA, BID, SCML2, WDR36, RRM2, RNF149, VHL, TMED8, C6orf120, PPP1R15B, SOD2, RNF13, ARL4C, BMP2, MAP3K1, MAN1A2, PHF1, RNF217, MXI1, ARID4A, CNOT12, CLPX, ADAM9, HMGA2, PLS1,
DNM3, ZNF622, KPNA3, FHIP2B, DSTYK, PKN2, ITFG1, GIMAP8, EEF1G, UBR3, IPO9, COX7A2L, TVP23C, TMEM183A, SOWAHC, FAM117A, MARCHF6, OTULIN, FNDC3A, DHX33, CDC50A, IFNAR2, CSF1, TENT5C, ANKRD50,
TAOK2, ADAT2, MED13L, TBC1D20, CPNE1, AP002990.1, ZNF385A, TRIM8, STRADB, EYA4, DNAJC27, SLC39A6, NPAT, KLF10, GABPB1, KIF3B, PKD2, BSCL2, NFIB, GLCE, GNPDA2, MFN2, CAV1, PSD3, RNF128,
AP1G1, EDA2R, AHNAK, LSM11, MED17, CRY2, PRKAR1A, RYBP, DYRK2, CABLES1, MBNL3, RAB11A, ERAP1, GPBP1, NTN4, TCF7L1, PNMA8A, MKLN1, ZNF484, GCC2, PFKP, NIN, IGF2BP1, TMEM138, UEVLD,
LONP2, PPP2CA, MIOS, GPATCH2L, RABGAP1, NAA30, POU3F2, WAC, KLHL28, PON2, SH3PXD2A, JPT1, ZNF417, SERP1, VCPKMT, SH3D19, YME1L1, CITED2, USP33, LARP1B, DENND11, SLK, CERCAM, MRPL17, MRPL43,
GOLGB1, CEP170, LDLRAD4, ADAM10, ZXDA, STRN3, SEPTIN2, SASH1, UBE3C, HELZ, CTSS, MMP3, IPMK, NUP58, NIBAN1, MOSMO, IRF1, IPO8, NBEAL1, OSTM1, CD69, SENP5, VANGL1, ZNF280B, RBM12,
LRCH1, KCNJ10, SCARB2, NOL9, FCHO2, POU2F1, SLC5A3, FAM3C, NEDD4, FBN1, ZNFX1, TRIM22, GPR137C, SLC39A9, BMPR2, PCDHA4, FOXJ2, TTPAL, AVL9, EPDR1, ZBTB37, RABEP1, PCDHA11, RTN2, PITPNA,
ITPKB, NXF1, EIF5A2, UBE2W, RAB11FIP1, EFNB1, PLAG1, ARMH3, HOXD13, TCF12, CAPN7, KDM2A, ASB1, CRIM1, PTBP1, TMEM64, TAOK3, MAP3K12, CDCA7, PCDHA1, ABHD13, OCRL, KRT10, NCR3LG1, LAPTM4A,
CPPED1, RAN, MICU3, SIRPA, PKD1, EPHA5, AP1S3, POLQ, PTPRD, GPR37, AFF4, ZFHX4, ATE1, TRIM37, CLIP4, CCP110, SLC7A2, LYSMD3, RAMAC, ZNF800, EMC1, C2CD2, SESN3, ARMC8, IPCEF1,
ATL3, CPOX, JAK1, DERL2, MED7, SAMD10, ADIPOR1, CRCP, FAF2, ZNF697, KIAA1191, CSNK1A1, PHYHIPL, SPART, USP46, BAHD1, CDK17, ZHX2, ANO6, RSBN1, CNOT6, MBD2, CYP26B1, PCDHA6, KLHL20,
GID4, AHCTF1, STAM2, AP4S1, SLC46A3, TBC1D17, MAPRE1, MINK1, LPGAT1, REEP5, CCDC71L, CELSR2, SETD7, CCDC186, EIF2AK2, SORL1, IGF1R, STOM, PPARA, HP1BP3, PHACTR4, SNX9, DEDD, ATXN1L, DNAJB9,
PRKACB, MAML2, TAGAP, PHAF1, ARID4B, CEP192, KLHL24, SRCIN1, SENP1, PDCD1LG2, MTF1, ERLIN2, ZNF680, SYNE2, F3, MYO9A, RAPGEF2, TRAPPC10, DDX5, MRPL24, CNR1, CDC37L1, USP24, CHRM2, BNIP3L,
GMCL1, TMEM50B, RASA1, HBP1, SNX16, FRS2, KATNAL1, NHLRC3, ARHGEF3, INO80D, MAP3K2, ZNF638, RNPC3, ZNF566, MFSD8, FBLN1, ADI1, FZD7, PHIP, METTL14, ZBTB33, CDH1, PBRM1, PSMG2, VLDLR,
UBE4A, CCS, RNF24, CHURC1, PCDHA9, AC118553.2, AHRR, DNASE2, BMP2K, RASGRF2, RPS6KA3, SIN3B, FSTL1, RNASEH2B, UBR1, MLXIP, POC1B-GALNT4, MLLT3, TGFBRAP1, PHF12, NCOA7, USP42, LIMCH1, ANKRD33B, SLC48A1,
TRPS1, EIF4A2, USP53, MAPK1, NEFH, TACC1, TXLNA, BTBD7, SMIM14, CEP97, PPP3CB, CMKLR1, SNX25, RICTOR, WDR33, GIPC2, BCAT1, ARHGAP18, AEN, WDR37, F2R, E2F1, NCKAP1, GLIPR1, EGLN1,
KDM6B, PTEN, DAB2, ATG2B, PMAIP1, CAMLG, GCNT4, FBN2, TOPORS, RBM15B, STRIP1, EREG, DUSP2, NSD2, ZNF180, BMAL2, FNBP4, DHTKD1, PCDHA5, ZNF12, CAMK2D, SHOC2, GIT2, PDGFB, ZNF70,
HABP4, BCL2L11, FOXK2, CERS6, MOB1A, KIF14, ZDHHC20, CYBRD1, CSGALNACT1, RNH1, TFAM, COG3, ARHGAP42, SLC25A36, GPATCH2, PTP4A1, PTP4A2, KIAA0513, SOCS6, ALDH9A1, SOCS7, FBXL3, FNBP1L, C1orf21, MIDN,
NHSL3, PRRG4, LCOR, CTTNBP2, ARL1, STAT3, SYNM, PIKFYVE, FAM13A, REST, SUCO, TCF4, TINF2, CENPQ, FOXJ3, ZC3H12C, HTD2, ARHGEF18, AC093884.1, KLF3, MBNL1, MAP3K7, GNB5, UNKL, PDRG1,
LDLRAD3, DENND10, DCBLD2, MRTFB, ETV1, EIF4G2, TXN, ZNF652, SPRY4, ZFP91, CEP44, KIF5A, YPEL2, CMTR2, ZNF236, PPM1A, ZNF18, KLHL15, SRSF2, LYRM2, DYNC1LI2, ZNF260, SPATS2, ATXN3, GPR137B,
AL163636.1, SMOC2, STYX, GAN, KPNA2, GPD2, WNK3, ADAR, MAN1C1, TOLLIP, ATP8B1, PKIA, MTPAP, HNRNPUL2-BSCL2, TET1, GINM1, RFFL, TMOD2, C18orf32, ZNF320, EFNA3, C3orf52, NT5E, ANKRD52, PEX19,
FITM2, SOS1, TRIM3, PCDHA2, TNRC6A, FEM1C, E2F3, SMAD5, ZNF805, TLCD3A, MAPRE3, PLEKHA8, DFFA, C9orf40, PTPRT, KIAA1143, RAB31, RUFY2, PLEKHB2, NUP43, HMBOX1, ENTPD4, TNFAIP1, PTPN4, SFMBT1,
DGKE, RBL1, EEA1, WASF3, CAPN2, ALG2, TXNIP, RASD1, KMT2B, RAB22A, TGFB1I1, NUCKS1, IFIT5, LDLR, JOSD1, CDK6, PPP6R2, MYCN, BTN3A1, SERINC1, ZBTB20, MORF4L1, PDPK1, PRR15, ICMT,
PAWR, RPL17-C18orf32, PCDHA13, STX6, LEPROT, TBX3, BICC1, PDPR, PPP2R2A, CCDC14, UGCG, VEZF1, GBP3, KMT2A, RALGAPB, TBC1D9, MSTO1, CACUL1, DAZAP2, FZD4, EIF2S1, STARD4, CCDC6, HAUS8, RORC,
SYNPO2, RPL13, RAP1B, ZBTB7A, ZNF383, FAT4, LASP1, WNK1, KCTD9, KLHL23, SET, TRIP11, CREB1, ELK4, BTBD10, PURB, GALNT4, ITGB1, AKIRIN1, CEP43, RCOR1, TLE4, KMT5B, ZCCHC2, TNRC6B,
MOB1B, PUDP, ATF2, RBL2, PBK, RUNX3, LARP4B, CRTC2, TSC22D2, HOMER2, HECA, PCDHA10, OTUD3, MYO5C, SGPL1, PUM2, LAMP1, SLC17A7, ERI1, CPSF6, MMP2, GOLM1, ADGRD1, ANKRD9, SPRED1,
DIDO1, PRDM2, N4BP2, RC3H2, P2RX4, MIER2, SLC22A23, CCDC50, BTG3, AL445524.2, SMIM12, GNS, RNF150, THAP2, NFIC, USP30, UBC, PREX1, SLC16A6, GUCD1, SNX8, PCDHA12, DPP9, EZH1, OXR1,
NAV2, TRIM36, OTUD1, CHD5, APBB2, FECH, PANK3, MTMR9, GPCPD1, MAP3K14, S1PR3, CYB561D1, DOCK4, RBM12B, HDIP1, APCDD1, ZBTB41, STK11, PHLPP2, SMARCA5, TNFAIP3, PPP4R1, CD46, HYCC2, DMRTA2,
JMY, CASP8, SHANK2, ARFGEF3, AMPD2, BECN1, MACF1, MBTPS1, MDFIC, TNFRSF21, PDZD11, NACC2, PCDHA7, ZNF2, ANKRD29, NANOS1, ATG16L1, ANKRD17, RP2, SQSTM1, EGR3, PPP6C, RASL11B, LAMP3, CCNI,
BTG1, ZBTB4, ACSL4, PREX2, CREB5, FURIN, GMEB1, BNIP2, PHLDB2, RAB21, AKT3, RNF145, MSANTD4, ZFHX3, VEGFA, FEM1B, ZNF789, SGMS1, SEPTIN7, XIAP, FJX1, FOXF1, RB1CC1, SLC25A27, SETD2,
NREP, RBM34, PDGFRA, TGFBR2, PHLPP1, DLGAP1, PIGM, CHML, MRI1, CALCOCO2, PCBP2, FASTK, NFAT5, ANKFY1, NPEPPS, ABHD2, USP31, RPP14, IPO7, MON2, NCOA3, PFN2, GOLM2, CCPG1, PLXDC2,
ENPP5, ZNF496, FIGN, CALD1, RLIM, SFT2D2, GDF11, ZNF738, KDM5B, UBR5, ZNF148, MRPS10, STC1, FAM222B, DST, PRKCH, LEPROTL1, ATAD2, SOX4
